microRNA set: AGGGAGG
Species: Homo sapiens
Database: miEAA, miRBase Seed family mature

microRNAs (3):
- hsa-miR-1321
- hsa-miR-4739
- hsa-miR-4756-5p
